# SPC72

Organism: Saccharomyces cerevisiae
Source: YeastEnrichr library PPI Hubs BioGRID 2018
Set type: interaction partners of the named gene

Genes (124):
SNX4, RNA1, CRN1, VPS51, SWE1, OM45, NTR2, TSC11, YJL113W, CRM1, LRS4, CDC3, SPC110, SPC97, ATC1, MRS2, FCP1, ATG14, SQS1, SCD5, BFA1, YLR179C, FRT2, DID2, EAF7,
KAR3, YAP6, YJL114W, SHE9, SEC9, ATG11, SGO1, CMI7, SPC25, CIK1, LGE1, SKS1, SPC42, RCI50, NDJ1, IMH1, COY1, ETP1, SET2, REC107, MPS1, SCC2, KIN4, SSO1, SKN7,
ATG1, KAR1, SMY1, SLK19, NCA2, KIP1, KIP2, HDA2, DHH1, ARR1, CIN8, RCF1, RRP17, ASE1, TUB4, NDE1, CDC14, SPO14, TUP1, EAF1, SPC98, SNF7, SGM1, VAM7, LNP1,
KEL1, CDC5, FMP27, NOP53, VPS20, TUB1, CHM7, ARE1, YLR031W, KAR9, YAP1, LHS1, SSA4, ZIP1, NUD1, PGD1, CCR4, NOT3, YHL009W-A, NUF2, VPS53, EDE1, MLP2, ENT2, PUF2,
CSN9, SVL3, VPS5, CCM1, CAF4, IVY1, RGA1, YAP1802, SPR3, ACA1, RPN1, SKA1, LAM4, EPO1, END3, SSB2, KEL2, SNP1, SPC72, STU2, PKC1, NIP100, MPS3, RTG3
